# positive regulation of norepinephrine secretion

Organism: Rattus norvegicus
Source: Gene Ontology annotations
Aspect: biological process
Evidence codes: IDA direct assay; IMP mutant phenotype

Any process that increases the frequency, rate or extent of the regulated release of norepinephrine.

Genes annotated directly (7):
- Adora2b (adenosine A2B receptor): involved in, IMP PMID:15223300
- Agt (angiotensinogen): involved in, IDA PMID:11100981
- Kcnb1 (potassium voltage-gated channel subfamily B member 1): involved in, IDA PMID:18167541
- Oxt (oxytocin/neurophysin I prepropeptide): involved in, IDA PMID:14656297
- Oxtr (oxytocin receptor): involved in, IMP PMID:14656297
- Plcd1 (phospholipase C, delta 1): involved in, IMP PMID:10473563
- Stx1a (syntaxin 1A): involved in, IDA PMID:18167541

Identifier: GO:0010701
Parent terms: is a regulation of norepinephrine secretion; is a positive regulation of catecholamine secretion
Regulates: positively regulates norepinephrine secretion
